# Malignant hyperpyrexia due to anesthesia

Organism: Homo sapiens
Source: Enrichr library DisGeNET
Set type: genes associated with a disease
Resource: https://www.disgenet.org

Genes (48):
- AICDA (activation induced cytidine deaminase)
- ATP2A1 (ATPase sarcoplasmic/endoplasmic reticulum Ca2+ transporting 1)
- BCHE (butyrylcholinesterase)
- CACNA1C (calcium voltage-gated channel subunit alpha1 C)
- CACNA1F (calcium voltage-gated channel subunit alpha1 F)
- CACNA1S (calcium voltage-gated channel subunit alpha1 S)
- CACNA2D1 (calcium voltage-gated channel auxiliary subunit alpha2delta 1)
- CASQ1 (calsequestrin 1)
- CBS (cystathionine beta-synthase)
- CHRNA1 (cholinergic receptor nicotinic alpha 1 subunit)
- CHRND (cholinergic receptor nicotinic delta subunit)
- CHRNG (cholinergic receptor nicotinic gamma subunit)
- CLCF1 (cardiotrophin like cytokine factor 1)
- CRLF1 (cytokine receptor like factor 1)
- CXCL8 (C-X-C motif chemokine ligand 8)
- DMD (dystrophin)
- EIF3K (eukaryotic translation initiation factor 3 subunit K)
- ELP1 (elongator acetyltransferase complex subunit 1)
- EPHA3 (EPH receptor A3)
- FLNA (filamin A)
- GPI (glucose-6-phosphate isomerase)
- GYPA (glycophorin A (MNS blood group))
- GYPB (glycophorin B (MNS blood group))
- GYPE (glycophorin E (MNS blood group))
- HAL (histidine ammonia-lyase)
- HSPG2 (heparan sulfate proteoglycan 2)
- HTR3A (5-hydroxytryptamine receptor 3A)
- IL6 (interleukin 6)
- JSRP1 (junctional sarcoplasmic reticulum protein 1)
- LOC102724560 (cystathionine beta-synthase like)
- MHS2 (malignant hyperthermia susceptibility 2)
- MYH3 (myosin heavy chain 3)
- NALCN (sodium leak channel, non-selective)
- PRODH (proline dehydrogenase 1)
- PRSS21 (serine protease 21)
- RUNX2 (RUNX family transcription factor 2)
- RYR1 (ryanodine receptor 1)
- RYR2 (ryanodine receptor 2)
- SCN4A (sodium voltage-gated channel alpha subunit 4)
- SELENON (selenoprotein N)
- SNRNP27 (small nuclear ribonucleoprotein U4/U6.U5 subunit 27)
- SPAG9 (sperm associated antigen 9)
- STAC3 (SH3 and cysteine rich domain 3)
- TLR4 (toll like receptor 4)
- TRAPPC9 (trafficking protein particle complex subunit 9)
- TRPC1 (transient receptor potential cation channel subfamily C member 1)
- TRPC3 (transient receptor potential cation channel subfamily C member 3)
- TRPC6 (transient receptor potential cation channel subfamily C member 6)
